Adductor longus contractures
Homo sapiens, Human Phenotype Ontology gene annotations

Identifier: HP:0006366
Parent terms: is a Lower-limb joint contracture

Genes with this phenotype in their diseases (1):
- OPA1 (OPA1 mitochondrial dynamin like GTPase): Behr syndrome (OMIM:210000)
